Organism: Rattus norvegicus
Source: miEAA, GO Annotations indirect mature

microRNAs (1):
rno-miR-1-3p

microRNA set: protein import into mitochondrial intermembrane space (GO:0045041)
